PD048535
Homo sapiens, Probes & Drugs

Targets (26):
- AMPC: biochemical pActivity 5.3
- BLM (BLM RecQ like helicase): biochemical pActivity 4.85
- CYP1A2 (cytochrome P450 family 1 subfamily A member 2): biochemical pActivity 4.6
- CYP2C19 (cytochrome P450 family 2 subfamily C member 19): biochemical pActivity 5.1
- CYP2C9 (cytochrome P450 family 2 subfamily C member 9): biochemical pActivity 4.4
- CYP2D6 (cytochrome P450 family 2 subfamily D member 6 (gene/pseudogene)): biochemical pActivity 4.55
- CYP3A4 (cytochrome P450 family 3 subfamily A member 4): biochemical pActivity 4.8
- FBXO3 (F-box protein 3): biochemical pActivity 5.2
- FFP: biochemical pActivity 4.25
- HSD17B10 (hydroxysteroid 17-beta dehydrogenase 10): biochemical pActivity 4.4
- HTR1A (5-hydroxytryptamine receptor 1A): biochemical pActivity 5.76
- HTR1B (5-hydroxytryptamine receptor 1B): agonist; biochemical pActivity 6.1
- HTR1D (5-hydroxytryptamine receptor 1D): agonist; biochemical pActivity 5.95
- HTR1E (5-hydroxytryptamine receptor 1E): agonist; biochemical pActivity 6.1
- HTR1F (5-hydroxytryptamine receptor 1F): agonist; biochemical pActivity 6.4
- HTR2A (5-hydroxytryptamine receptor 2A): biochemical pActivity 5.62
- HTR2B (5-hydroxytryptamine receptor 2B): agonist; biochemical pActivity 6.74
- HTR2C (5-hydroxytryptamine receptor 2C): biochemical pActivity 5.92
- HTR3A (5-hydroxytryptamine receptor 3A): agonist; biochemical pActivity 4.9; cellular pActivity 5.84
- HTR3B (5-hydroxytryptamine receptor 3B): agonist; biochemical pActivity 4.9; cellular pActivity 5.84
- HTR6 (5-hydroxytryptamine receptor 6): agonist; biochemical pActivity 6.87; cellular pActivity 7.34
- HTR7 (5-hydroxytryptamine receptor 7): biochemical pActivity 5.9
- MAPK1 (mitogen-activated protein kinase 1): biochemical pActivity 6.7
- NPSR1 (neuropeptide S receptor 1): biochemical pActivity 4.9
- RAD52 (RAD52 DNA repair protein): biochemical pActivity 5.39
- TGR: biochemical pActivity 4.4
